# c3b

Organism: Homo sapiens
Source: Harmonizome dataset GeneRIF Biological Term Annotations
Set type: biological term
Association: gene-biological term associations from literature-supported statements describing functions of genes
Measurement: association by literature curation

Genes (20):
CFP CFB CFHR4 C4BPA CD55 CD46 ITGAX CR1 CRP CFI C3 C4B VSIG4 CFH PLG CFD LTBR MMP14 NFE2L2 C4BPB
